microRNA set: lung growth (GO:0060437)
Species: Homo sapiens
Database: miEAA, GO Annotations indirect mature

microRNAs (1):
hsa-miR-375-3p
